Organism: Arabidopsis thaliana
Source: Gene Ontology annotations
Aspect: biological process
Evidence codes: IBA biological aspect of ancestor; IEA electronic annotation

Genes annotated directly (2):
- VPS25 (E2F/DP family winged-helix DNA-binding domain-containing protein): involved in, IEA
- VPS15 (protein kinase family protein / WD-40 repeat family protein): involved in, IEA

Genes annotated directly: involved in, IBA (7):
AT2G32760, AT2G45990, AT3G14910, AT3G18860, AT4G06676, NBR1, VPS41

Further genes annotated to more specific terms (60):
AtATG18a, ATG18D, AT1G04140, ATG18C, AT1G05270, APG7, APG8A, ATG8C, AT3G46220, AT3G59950, APG9, ATG10, ATG8F, ATG6, ATI2, AT4G17790, ATG3, AT5G43560, AT3G61960, AT3G50590, VPS34, ATG13, BI1, AT3G18770, APG5,
AT5G52330, AT1G04300, AT2G44140, APG12B, AT4G30790, AtCDC48C, AtCDC48B, AT2G32340, ATG18B, ATYKT62, CDC48, ATG18G, ATG2, AT1G27530, ATI1, AT5G50230, AT5G43930, ATG18H, ATG8D, ATG8E, AT5G66930, AT4G09580, CCP2, ATG8H, ATG8B,
ATG8G, AT1G49180, AT1G71940, G18E, APG8H, VAMP724, VAMP726, G18F, ATG12A, YKT61

GO term: macroautophagy
The autophagic process that proceeds via the formation of an autophagosome.
Identifier: GO:0016236
Parent terms: is a autophagy
Child terms with annotated genes: mitophagy (21); pexophagy (9); ribophagy (1); aggrephagy (3); nucleophagy (18); reticulophagy (6); glycophagy (10); autophagosome-lysosome fusion (2); autophagosome maturation (14); autophagosome organization (50)
